REPIN1 (replication initiator 1)
Homo sapiens, TFLink, small- and large-scale evidence

Targets (5):
- EMX2 (empty spiracles homeobox 2)
- FRA10AC1 (FRA10A associated CGG repeat 1)
- RGS7 (regulator of G protein signaling 7)
- SF3A3 (splicing factor 3a subunit 3)
- SMUG1 (single-strand-selective monofunctional uracil-DNA glycosylase 1)
